Phenotype: oxidative phosphorylation: decreased
Species: Saccharomyces cerevisiae S288C
Database: Saccharomyces Genome Database phenotype annotations
Description: The oxidation of nutrients to generate ATP, performed by enzymes of the mitochondrial inner membrane.

Genes whose perturbation gives this phenotype (3):
- COX15 (Cox15p): conditional, classical genetics PMID:26940873
- ATP18 (F1F0 ATP synthase subunit i): null, classical genetics PMID:9867878
- PSD1 (phosphatidylserine decarboxylase 1): null, classical genetics PMID:27226479
